Organism: Drosophila melanogaster
Source: FlyBase phenotype annotations (phenotypic class, or the anatomical structure affected)

Genes whose perturbation gives this phenotype (1):
- tin (tinman): tin<EC40> PMID:7925017; tin<45> PMID:7925017; tin<346> PMID:7925017

Phenotype: lateral intersegmental nerve root glial cell
Intersegmental nerve root glia that is located near the exit point of the nerve root. It develops from neuroblast NB7-4 (Beckervordersandforth et al., 2008).
Identifier: FBbt:00001306
Synonyms: intersegmental glial cell 2; ISG2; L-ISNG
Parent terms: is a intersegmental nerve root glial cell; is a ectodermal derivative
